Organism: Homo sapiens
Source: Rat Genome Database disease ontology annotations
Evidence codes: EXP inferred from experiment

Genes annotated directly (1):
- ETV6 (ETS variant transcription factor 6): EXP from CTD PMID:25807284

Disease: Familial Macrocytosis
Identifier: DOID:9001067
Parent terms: is a hematopoietic system disease
